# synaptic signaling by nitric oxide

Organism: Gallus gallus
Source: Gene Ontology annotations
Aspect: biological process
Evidence codes: IEA electronic annotation

Cell-cell signaling to or from a synapse, mediated by nitric oxide.

Genes annotated directly (1):
- NOS1 (nitric oxide synthase 1): involved in, IEA

Further genes annotated to more specific terms (1):
- GUCY1A3 (guanylate cyclase 1 soluble subunit alpha)

Identifier: GO:0099163
Parent terms: is a synaptic signaling
Child terms with annotated genes: trans-synaptic signaling by nitric oxide (1)
